Organism: Homo sapiens
Source: DoRothEA, low-confidence levels D and E
Confidence scale: A (highest, curated) to E (lowest, predicted from motifs or co-expression)

Confidence E, positive mode of regulation (312):
ACRBP AGBL3 AHSA2P ANGEL2 ANKAR ARMCX4 ATM ATP6AP1L ATXN3 BBIP1 BBS4 BIVM BTBD8 C12orf76 C15orf40 C16orf86 C18orf54 C2orf68 C5 C8orf44 CAPN3 CAPRIN2 CAPS2 CARD8 CARF
CATSPERE CBFA2T2 CCDC14 CCDC180 CCDC191 CCDC30 CCDC39 CCDC66 CEP126 CEP162 CEP43 CEP44 CEP57L1 CFAP70 CIBAR1 CLK4 COA5 COQ6 CRBN CRYGS CRYZL1 CUBN DCUN1D4 DDX17 DFFB
DHX58 DMTF1 DNA2 DNAAF10 DNAL4 DORIP1 DPY19L2 DPY19L4 DTWD1 EFCAB7 EIF2D ELMOD3 ENDOV ERCC3 ERI2 ETFBKMT EZH1 FAHD2A FAM111A FAM149B1 FAM186A FAM216A FAM227A FAM227B FAM228B
FANCL FBXL20 FBXL9P FBXO48 FIGN FRS3 GATAD1 GKAP1 GLCCI1 GOLGA1 GOLGA6L9 GOLGA8N GOLGA8R GOLGA8S GPALPP1 GPATCH1 GPR179 HAUS3 HELQ HEMK1 HIKESHI HOXB3 IFT172 IFT80 IFT81
IGIP INTU KANSL3 KBTBD3 KLC4 KLHDC1 KLHL33 KPNA5 KRABD4 KRIT1 L3MBTL1 LCA5L LETMD1 LMLN LRCH3 LRIG2 LRRC37A3 LYSMD1 MBTD1 MFSD8 MKS1 MLH3 MPHOSPH8 MSS51 MTERF2
MTRF1 MYCBPAP MYO15A N4BP2L2 NEK9 NHLRC2 NPHP1 NPHP3 NUDT13 OSGEPL1 PAAF1 PAN2 PARP6 PCMTD2 PEX1 PJVK PMS1 POGZ POLG2 POLI POLL PPP1R3E PPWD1 PRIMPOL PROCA1
PROX2 PTGR3 PURG RABL2A RABL2B RAD52 RAD54B RBM41 RBM5 RCCD1 RCOR3 RECQL5 RFTN2 RNASEL RPAP2 RWDD3 S100PBP SATB1 SAXO2 SCAI SEMA6D SEPSECS SETDB2 SKP2 SLC27A1
SLC35A1 SLC35B3 SLC35E2B SLC38A6 SMYD4 SNRPB SPAG8 SPATA7 SPEF2 STK36 STRADA STX16 SULT1C4 SUPT7L SWT1 TARS3 TASOR TBC1D31 TBCK TBX6 TCEANC TCTN1 TDRD3 TDRD6 THAP6
THAP9 TIA1 TIAL1 TIGD7 TJAP1 TMEM143 TMEM260 TMEM42 TMEM67 TNRC6B TRANK1 TRIM52 TRMT10A TRMT10B TRMT13 TRMT1L TSNAXIP1 TTC14 TTC17 TUBD1 TUBE1 UBN2 USP21 USP40 WDR27
WDR31 WNK3 XAF1 XPNPEP3 ZBED8 ZBTB1 ZBTB25 ZBTB26 ZBTB37 ZC3H6 ZFP14 ZFP2 ZFP90 ZKSCAN3 ZKSCAN7 ZMYM1 ZMYM6 ZNF141 ZNF175 ZNF182 ZNF211 ZNF214 ZNF224 ZNF225 ZNF226
ZNF233 ZNF248 ZNF251 ZNF253 ZNF273 ZNF280D ZNF283 ZNF302 ZNF334 ZNF337 ZNF345 ZNF347 ZNF382 ZNF383 ZNF397 ZNF404 ZNF417 ZNF429 ZNF43 ZNF431 ZNF471 ZNF491 ZNF493 ZNF506 ZNF510
ZNF512 ZNF518A ZNF519 ZNF527 ZNF528 ZNF540 ZNF549 ZNF577 ZNF585A ZNF585B ZNF594 ZNF599 ZNF605 ZNF606 ZNF610 ZNF621 ZNF626 ZNF638 ZNF665 ZNF674 ZNF717 ZNF737 ZNF76 ZNF763 ZNF780A
ZNF780B ZNF785 ZNF790 ZNF808 ZNF839 ZNF84 ZNF862 ZNF891 ZNF91 ZSCAN26 ZSCAN30 ZSWIM7

Transcription factor: ZNF546 (zinc finger protein 546)
